# autosomal dominant cutis laxa 3

Organism: Saccharomyces cerevisiae S288C
Source: Alliance of Genome Resources disease annotations
Evidence codes: IEA electronic annotation

An autosomal dominant cutis laxa characterized by thin skin with visible veins and wrinkles, cataract or corneal clouding, clenched fingers, pre- and postnatal growth retardation, moderate intellectual disability, and a combination of muscle hypotonia with brisk muscle reflexes that has material basis in heterozygous mutation in the ALDH18A1 gene on chromosome 10q24.

Associated genes (1):
- PRO2 (glutamate-5-semialdehyde dehydrogenase): implicated via orthology, IEA based on ALDH18A1 (Hsa)

Identifier: DOID:0070131
Synonyms: ADCL3
Parent terms: is a autosomal dominant cutis laxa
